# StemCell_Lottaz10_30genes

Organism: Homo sapiens
Source: GeneSigDB
Tissue: Stem Cell
Study organism: Human
Platform: affy_U133A
Source paper: PMID 20145155, Table11

Table 1. Selection of differentially regulated genes between type I and type II GBM (Glioblastoma multiforme) CSC (cancer stem cell) lines

Genes (29):
- AXL (AXL receptor tyrosine kinase)
- BMP2 (bone morphogenetic protein 2)
- CD44 (CD44 molecule (IN blood group))
- CTNND2 (catenin delta 2)
- DKK3 (dickkopf Wnt signaling pathway inhibitor 3)
- DLL3 (delta like canonical Notch ligand 3)
- EFCAB13 (EF-hand calcium binding domain 13)
- EFNA3 (ephrin A3)
- FZD6 (frizzled class receptor 6)
- ITGB1 (integrin subunit beta 1)
- ITGB5 (integrin subunit beta 5)
- MARK1 (microtubule affinity regulating kinase 1)
- MET (MET proto-oncogene, receptor tyrosine kinase)
- OLIG2 (oligodendrocyte transcription factor 2)
- PML (PML nuclear body scaffold)
- RAB22A (RAB22A, member RAS oncogene family)
- RAB27A (RAB27A, member RAS oncogene family)
- RAB32 (RAB32, member RAS oncogene family)
- RASAL2 (RAS protein activator like 2)
- RHOT2 (ras homolog family member T2)
- SKIL (SKI like proto-oncogene)
- SMAD3 (SMAD family member 3)
- SMAD7 (SMAD family member 7)
- SOX11 (SRY-box transcription factor 11)
- SOX2 (SRY-box transcription factor 2)
- SRC (SRC proto-oncogene, non-receptor tyrosine kinase)
- TGFBI (transforming growth factor beta induced)
- TGFBR2 (transforming growth factor beta receptor 2)
- VEGFC (vascular endothelial growth factor C)
